Organism: Mus musculus
Source: MSigDB 2026.2.Mm, GO biological process

Members (12):
Aldh18a1 Gad1 Glud1 Glul Got1 Got2 Oat Pycr1 Pycr2 Pycr3 Rimkla Rimklb

Set: GOBP_L_GLUTAMATE_CATABOLIC_PROCESS
L-glutamate catabolic process
Exact source: GO:0006538
